# rno-miR-702-5p

Organism: Rattus norvegicus
Source: miRDB v6.0
Method: targets predicted by MirTarget, scored from 50 to 100; a score above 80 is most likely real

Predicted targets, score 80 to 90 (11):
Golga1, Slc9a7, Idh1, Mtus1, Gpr137, Pwwp2b, Slc22a23, Dhrs7l1, Cmtm1, Grk5, Pcbp2

Predicted targets, score 90 to 100 (2):
Prodh1, Katnbl1
